Gene set: MRPS26
Species: Homo sapiens
Database: Enrichr library BioPlex 2017
Set type: proteins that physically interact with the named protein or belong to its complex
Resource: http://bioplex.hms.harvard.edu/

Genes (12):
- KBTBD7 (kelch repeat and BTB domain containing 7)
- MRPS11 (mitochondrial ribosomal protein S11)
- MRPS15 (mitochondrial ribosomal protein S15)
- MRPS27 (mitochondrial ribosomal protein S27)
- MRPS31 (mitochondrial ribosomal protein S31)
- MRPS34 (mitochondrial ribosomal protein S34)
- MRPS5 (mitochondrial ribosomal protein S5)
- RBM42 (RNA binding motif protein 42)
- SNRNP70 (small nuclear ribonucleoprotein U1 subunit 70)
- TRA2A (transformer 2 alpha homolog)
- TRMT10B (tRNA methyltransferase 10B)
- ZNF707 (zinc finger protein 707)
